Set: PMC6103977-12864 2018 4982 MOESM3 ESM.xlsx-TableS6 Proteins Netw UP S2 c-Unnamed 8
Species: Homo sapiens
Database: Enrichr library Rummagene signatures
Study: PMC6103977
Set type: gene sets mined from supplementary tables of open-access papers
Resource: https://rummagene.com/

Labelled up (27):
TMC4 RPS3A FKBP4 AK7 RPL14 CCT8 PGD STXBP2 MME ALDH1A1 RUVBL2 PRDX1 RUVBL1 PHGDH DNPEP PDXK PSMD5 NAPA RACK1 RPS3 DARS1 PSMA7 SELENBP1 DYNC1I2 RPS16
RPS10 LDHC
